Organism: Homo sapiens
Source: ChEA3 tissue library, heart
Content: genes co-expressed with the factor in samples of this tissue

Co-expressed genes (300):
ZNF426, GTF3C3, RLF, ZRANB3, ANGEL2, PIK3C3, ZFP14, ZNF780A, ZNF451, SPICE1, MSH3, HAUS6, RSBN1, ZNF510, MAGI3, SMC6, CEP290, PMS1, MCM9, MRPL42, ZNF250, LTN1, ZNF557, DCLRE1C, PDS5B,
MIER3, ZNF420, HACE1, ZMYM4, CSNK1G3, SMAD2, TBC1D31, ZNF644, U2SURP, BAG4, ZNF33B, CNOT10, ZNF551, ATAD2B, DENND4C, GPRASP3, TRAPPC8, SMAD5, ABRAXAS1, CNTLN, TPP2, RBM26, ZNF226, ZSCAN12, MPHOSPH9,
ESCO1, HLTF, ZNF418, RAPGEF6, NCBP1, CENPC, TAF2, N4BP2, ZNF101, UBR5, CEP44, CNTRL, ZKSCAN5, ZSCAN29, MIS18BP1, ZFP1, ZMYM1, ZNF850, ZNF616, AASDH, UBXN7, RBBP5, ZNF45, RNGTT, SMARCAD1,
IKZF2, RALGPS2, CCDC88A, ZNF614, GEMIN5, ZNF836, ZNF285, BLTP3B, MYNN, THOC1, LRP6, ZNF107, MIER1, ZNF234, TMTC3, TRAPPC2, GABPB1, NUP160, CEP192, MAN1A2, STAG1, KMT5B, ZNF678, CEP70, EXOC2,
DHX40, PTBP2, ZNF254, OFD1, ANKRD26, SPATA7, ZNF268, TFAM, CEP162, TUT4, ZNF354C, RUFY2, S100PBP, BBS9, MAP3K2, TTC21B, KIN, MIOS, CNOT6, RPS6KC1, CEP43, RMP64, DCAF10, POLE2, TBC1D32,
PAN3, MIB1, PLCB1, ZNF627, NAA35, SELENOI, ERCC6L2, NUP58, MED17, GPATCH2, ARID2, MLH3, USP45, ZNF431, CRNKL1, CDC27, WDR75, ZNF737, TCF12, ICE2, ZNF28, RSPRY1, PWWP2A, GPALPP1, LEMD3,
STRN3, CCNC, LCORL, PHF20, ZBTB8A, ZNF782, TBC1D5, ELP3, KRABD5, TP53BP1, FAM76B, TPR, KIF20B, QSER1, KCTD3, MAP3K4, TOPORS, TMEM135, INTS2, SLF1, EXOC5, CDKAL1, ZNF197, ZBTB10, LMBR1,
LIN54, CD2AP, SCYL3, LARS1, ZNF788P, TMEM33, ZNF14, ZBTB14, RAD54B, ZNF606, APAF1, ZNF12, MAPK8, CWF19L2, KBTBD7, CHD6, ZNF654, CEP350, ZNF480, ZNF138, RP11-382A20.3, TNKS, ZNF518B, ZNF430, PRPF39,
SUCO, MKLN1, NAA16, CCNE2, HNRNPLL, IREB2, CCNT2, KIAA1586, BIRC6, SASS6, REST, UBA6, FAM135A, MYO9A, SUPT20H, PAXIP1, TLK2, GON4L, ZNF143, SRBD1, RIOK2, SP4, DNAJC16, ZNF681, GPBP1,
ATF2, ATF7IP, RPGRIP1L, CEP57, TASOR, ZNF714, SRPK1, NUP155, SWT1, THUMPD1, MTF2, RBM41, ZNF461, TOPBP1, SUZ12, ACTR8, BMPR1A, LCA5, KLHL9, MAPKAPK5, SLX4IP, ZKSCAN3, INTS8, IMPACT, ZNF623,
NEMF, SLC10A7, RBAK, MED23, CHM, SRPK2, ZNF184, ARFIP1, PALS1, RBBP8, ZNF260, POT1, OXNAD1, VPS54, MRE11, CSPP1, ETNK1, POFUT3, CLHC1, BDP1, POLR1B, TSLIG2, ZFP37, PARD6B, PXYLP1,
MAP4K3, PPWD1, ZNF141, CCDC18, KRIT1, USP6NL, CEP152, PANK3, ZNF568, ZNF570, AGPS, LIN7C, CAMSAP2, NIPBL, ARFGEF1, GMPS, UTP20, BTBD7, RIT1, ZNF721, NUDT21, USP1, PALS2, USP8, SCAF11

Transcription factor: ZFP82 (ZFP82 zinc finger protein)
